Gene set: neural keel
Species: Danio rerio
Database: FishEnrichr library Anatomy GeneRIF
Set type: genes linked to the term through PubMed papers that mention both

Genes (59):
pard3ab, mycn, ccnd1, cxcl12a, gdf6a, boc, cdon, znf503, dbx1b, hoxb1b, nr2e1, wnt8b, pcdh19, sfrp1a, foxp2, foxd3, nectin1b, olig2, anos1a, shha, dlx6a, fgf8a, cyp26b1, zic1, hdac3,
numb, rax, six3b, wls, 192346, fgf3, meis1b, notch1a, fgf24, otpb, ildr1b, nr2e3, mych, cdo1, lmo4b, scrib, gli2b, per2, cyp26c1, nectin1a, znf703, cxcr4b, ar, efnb2a, stmn4,
fgf1a, cdh7a, ptenb, ptena, hdac1, cdh6, fzd8a, dlx5a, epha4a
